# signal recognition particle, endoplasmic reticulum targeting

Organism: Aspergillus nidulans FGSC A4
Source: Gene Ontology annotations
Aspect: cellular component
Evidence codes: IBA biological aspect of ancestor; IEA electronic annotation

A ribonucleoprotein particle of 325 kDa composed of a 7S (300 nucleotide) RNA molecule and a complex of six different polypeptides. This binds both to the N-terminal signal peptide for proteins destined for the endoplasmic reticulum as they emerge from the large ribosomal subunit and also to the ribosome. This binding arrests further translation thereby preventing the proteins from being released into the cytosol. The SRP-ribosome complex then diffuses to the endoplasmic reticulum where it is bound to the signal recognition particle receptor, which allows resumption of protein synthesis and facilitates the passage of the growing polypeptide chain through the translocon. Through a process involving GTP hydrolysis, the SRP-SRP receptor complex dissociates and SRP returns to the cytosol. Of the six polypeptides of SRP the 54 kDa subunit (SRP54) is the central player. It contains an N-terminal GTPase domain and a C-terminal domain that binds directly to the signal peptide and the SRP RNA. Examples of this component are found in Mus musculus, Saccharomyces cerevisiae and Arabidopsis thaliana.

Genes annotated directly (2):
- ANIA_00068 (SRP9/SRP21 family protein): part of, IBA
- ANIA_00643 (RNA-binding signal recognition particle subunit SEC65): part of, IBA

Genes annotated directly: part of, IBA; IEA (4):
ANIA_08246, ANIA_04043, ANIA_04580, ANIA_02014

Identifier: GO:0005786
Synonyms: signal sequence receptor complex; SRP
Parent terms: is a signal recognition particle
